GO term: regulation of protein folding
Species: Gallus gallus
Database: Gene Ontology annotations
Description: Any process that modulates the frequency, rate or extent of protein folding.
Identifier: GO:1903332
Parent terms: is a regulation of cellular process
Regulates: regulates protein folding
Child terms with annotated genes: regulation of protein refolding (1); negative regulation of protein folding (2); positive regulation of protein folding (3)
Aspect: biological process
Evidence codes: IEA electronic annotation

Genes annotated directly (1):
- DNAJB2 (DnaJ heat shock protein family (Hsp40) member B2): involved in, IEA

Further genes annotated to more specific terms (5):
DNAJB1, METTL21A, PDCD5, POFUT2, NAA10
